# somite 19

Organism: Danio rerio
Source: Alliance of Genome Resources curated wild-type expression
Aspect: zebrafish anatomy

Undifferentiated mesodermal component of early trunk or tail segment 19 or metamere, derived from paraxial mesoderm; forms the myotome, sclerotome and perhaps dermatome.

Genes expressed here (2):
- myhz1.1 (myosin, heavy polypeptide 1.1, skeletal muscle): (Hatching:Pec-fin, RNA in situ) PMID:24523292; (Larval:Protruding-mouth, RNA in situ) PMID:24523292
- myhz1.3 (myosin, heavy polypeptide 1.3, skeletal muscle): (Larval:Protruding-mouth, RNA in situ) PMID:24523292; (Hatching:Pec-fin, RNA in situ) PMID:24523292

Identifier: ZFA:0000977
Parent terms: is a somite
